regulation of transcription by RNA polymerase III (GO:0006359)
Mus musculus, miEAA, GO Annotations indirect mature

microRNAs (1):
mmu-miR-17-5p
